Category: Signaling: Notch
Species: Caenorhabditis elegans
Database: WormCat

Genes (18):
- sel-10 (F-box/WD repeat-containing protein sel-10)
- glp-1 (glp-1/Notch intracellular domain)
- dsl-3 (Delta-like protein)
- sel-8 (Protein lag-3)
- dsl-1 (Delta-like protein dsl-1)
- sao-1 (GYF domain-containing protein;Suppressor of aph-1)
- dsl-7 (Delta-like protein)
- egas-4 (EGF-like domain-containing protein)
- lag-2 (Protein lag-2)
- lag-1 (Suppressor of hairless protein homolog)
- dsl-5 (Delta-like protein)
- C41D11.9 (TM2 domain-containing protein C41D11.9)
- arg-1 (Delta-like protein)
- apx-1 (Anterior pharynx in excess protein 1;Delta-like protein;EGF-like domain-containing protein)
- lin-12 (lin-12/Notch intracellular domain)
- dsl-6 (Delta-like protein)
- dsl-4 (Delta-like protein)
- R05G6.9 (EGF-like domain-containing protein)
